endoplasmic reticulum chaperone complex
Xenopus tropicalis, Gene Ontology annotations

A protein complex that is located in the endoplasmic reticulum and is composed of chaperone proteins, including BiP, GRP94; CaBP1, protein disulfide isomerase (PDI), ERdj3, cyclophilin B, ERp72, GRP170, UDP-glucosyltransferase, and SDF2-L1.

Identifier: GO:0034663
Synonyms: ER chaperone complex
Parent terms: is a endoplasmic reticulum protein-containing complex
Aspect: cellular component
Evidence codes: IBA biological aspect of ancestor

Genes annotated directly (1):
- hspa5 (heat shock protein family A (Hsp70) member 5): part of, IBA
